Phenotype: decreased sperm progressive motility
Species: Mus musculus
Database: Mouse Genome Informatics, Mammalian Phenotype annotations of single-gene genotypes
Description: decrease in the ability of sperm to move in a more or less straight line
Identifier: MP:0020451
Synonyms: impaired sperm progressive motility; reduced sperm progressive motility
Parent terms: is a abnormal sperm progressive motility

Genes whose perturbation gives this phenotype (90):
- Dnhd1 (dynein heavy chain domain 1): Dnhd1<em1Glin>/Dnhd1<em1Glin> PMID:34932939
- Cmtm4 (CKLF-like MARVEL transmembrane domain containing 4): Cmtm4<em1Wlh>/Cmtm4<em1Wlh> PMID:30867229
- Ttc21a (tetratricopeptide repeat domain 21A): Ttc21a<em1Fzh>/Ttc21a<em1Fzh> PMID:30929735
- Ccdc28a (coiled-coil domain containing 28A): Ccdc28a<em1Lwa>/Ccdc28a<em1Lwa> PMID:38597936
- Kcng4 (potassium voltage-gated channel, subfamily G, member 4): Kcng4<tm1(KOMP)Vlcg>/Kcng4<tm1(KOMP)Vlcg> PMID:27677211
- Styxl1 (serine/threonine/tyrosine interacting-like 1): Styxl1<em1Xjg>/Styxl1<em1Xjg> PMID:38168070; Styxl1<em2Xjg>/Styxl1<em2Xjg> PMID:38168070
- Kmt2e (lysine (K)-specific methyltransferase 2E): Kmt2e<tm1Apa>/Kmt2e<tm1Apa> PMID:22069496
- Prss50 (serine protease 50): Prss50<em1Cajj>/Prss50<em1Cajj> PMID:33913480
- Kcnu1 (potassium channel, subfamily U, member 1): Kcnu1<tm1Cmsa>/Kcnu1<tm1Cmsa> PMID:20138882
- Lrrc23 (leucine rich repeat containing 23): Lrrc23<em1Mngx>/Lrrc23<em1Mngx> PMID:34585727; Lrrc23<em2Mngx>/Lrrc23<em2Mngx> PMID:34585727
- Ttc6 (tetratricopeptide repeat domain 6): Ttc6<em1Cya>/Ttc6<em1Cya> PMID:37626901
- Enkur (enkurin, TRPC channel interacting protein): Enkur<tm1Hmf>/Enkur<tm1Hmf> PMID:29733335
- Cep128 (centrosomal protein 128): Cep128<em1Fzh>/Cep128<em1Fzh> PMID:35296684; Cep128<em2Fzh>/Cep128<em2Fzh> PMID:35296684
- Acrbp (proacrosin binding protein): Acrbp<tm1Tba>/Acrbp<tm1Tba> PMID:27303034
- Orai1 (ORAI calcium release-activated calcium modulator 1): Orai1<Gt(XL922)Byg>/Orai1<Gt(XL922)Byg> PMID:26969191
- Armc12 (armadillo repeat containing 12): Armc12<em1Osb>/Armc12<em1Osb> PMID:33536340
- Ccnyl1 (cyclin Y-like 1): Ccnyl1<tm1a(EUCOMM)Wtsi>/Ccnyl1<tm1a(EUCOMM)Wtsi> PMID:26305884
- Crisp2 (cysteine-rich secretory protein 2): Crisp2<tm1a(KOMP)Mbp>/Crisp2<tm1a(KOMP)Mbp> PMID:30759213
- Tmem225 (transmembrane protein 225): Tmem225<em1Jliu>/Tmem225<em1Jliu> PMID:38246484
- Ttll9 (tubulin tyrosine ligase-like family, member 9): Ttll9<tm1Seto>/Ttll9<tm1Seto> PMID:27257088
- Kpna2 (karyopherin subunit alpha 2): Kpna2<em1Alfon>/Kpna2<em1Alfon> PMID:37456838
- Tulp2 (TUB like protein 2): Tulp2<em1Huizh>/Tulp2<em1Huizh> PMID:33763418
- Ankrd31 (ankyrin repeat domain 31): Ankrd31<em1Flor>/Ankrd31<em1Flor> PMID:34820371; Ankrd31<em2Flor>/Ankrd31<em2Flor> PMID:34820371; Ankrd31<em3Flor>/Ankrd31<em3Flor> PMID:34820371
- Prss21 (serine protease 21): Prss21<tm1Anta>/Prss21<tm1Anta> PMID:19571264
- Cabyr (calcium binding tyrosine phosphorylation regulated): Cabyr<em1Osb>/Cabyr<em1Osb> PMID:27802166
- Kpna4 (karyopherin subunit alpha 4): Kpna4<tm1Maoka>/Kpna4<tm1Maoka> PMID:33058343
- Cfap61 (cilia and flagella associated protein 61): Cfap61<em1Yqt>/Cfap61<em1Yqt> PMID:35387802
- Or4m1 (olfactory receptor family 4 subfamily M member 1): Or4m1<em1Tshu>/Or4m1<em1Tshu> PMID:31798959
- Ros1 (Ros1 proto-oncogene, receptor tyrosine kinase): Ros1<tm1.1Char>/Ros1<tm1.1Char> PMID:24971615
- Fam170a (family with sequence similarity 170, member A): Fam170a<em1Osb>/Fam170a<em1Osb> PMID:32588889
- Tmem232 (transmembrane protein 232): Tmem232<em1Shliu>/Tmem232<em1Shliu> PMID:37371084
- Qrich2 (glutamine rich 2): Qrich2<em1Xdz>/Qrich2<em1Xdz> PMID:30683861; Qrich2<em1Xdz>/Qrich2<+> PMID:30683861
- Dnah1 (dynein, axonemal, heavy chain 1): Dnah1<ferf1>/Dnah1<ferf1> PMID:30734403
- Lancl1 (LanC (bacterial lantibiotic synthetase component C)-like 1): Lancl1<tm1.1Pfw>/Lancl1<tm1.1Pfw> PMID:35469022
- Ct55 (cancer/testis antigen 55): Ct55<em2Xdzg>/Y PMID:36481789
- Ncoa5 (nuclear receptor coactivator 5): Ncoa5<tm1Hxia>/Ncoa5<+> PMID:31664153
- Bbof1 (basal body orientation factor 1): Bbof1<em1Liwe>/Bbof1<em1Liwe> PMID:37494937
- Xpo4 (exportin 4): Xpo4<em1Gshan>/Xpo4<+> PMID:36182935
- Ano5 (anoctamin 5): Ano5<tm1.2Naga>/Ano5<tm1.2Naga> PMID:26667038
- Kif9 (kinesin family member 9): Kif9<em1Osb>/Kif9<em1Osb> PMID:32072696; Kif9<em2Osb>/Kif9<em2Osb> PMID:32072696
- Ndufa13 (NADH:ubiquinone oxidoreductase subunit A13): Ndufa13<em1Nju>/Ndufa13<+> PMID:35312628
- Hadh (hydroxyacyl-Coenzyme A dehydrogenase): Hadh<em1Jgao>/Hadh<em1Jgao> PMID:36398584
- Pfn4 (profilin family, member 4): Pfn4<em1Hsc>/Pfn4<em1Hsc> PMID:35950913; Pfn4<em2Hsc>/Pfn4<em2Hsc> PMID:35950913
- Akap4 (A kinase anchor protein 4): Akap4<em1Bbw>/Y PMID:38050179
- Slc22a14 (solute carrier family 22 (organic cation transporter), member 14): Slc22a14<em1Fjw>/Slc22a14<em1Fjw> PMID:27811987
- Zdhhc19 (zinc finger, DHHC domain containing 19): Zdhhc19<em1Mngx>/Zdhhc19<em1Mngx> PMID:34897408
- Slirp (SRA stem-loop interacting RNA binding protein): Slirp<tm1.2Pjle>/Slirp<tm1.2Pjle> PMID:23976951
- Wdr62 (WD repeat domain 62): Wdr62<tm3a(EUCOMM)Hmgu>/Wdr62<tm3a(EUCOMM)Hmgu> PMID:34059773
- 4930590J08Rik (RIKEN cDNA 4930590J08 gene): 4930590J08Rik<em1Qsh>/4930590J08Rik<em1Qsh> PMID:36331537
- Tsks (testis-specific serine kinase substrate): Tsks<em1Osb>/Tsks<em1Osb> PMID:36881620
- 1700010I14Rik (RIKEN cDNA 1700010I14 gene): 1700010I14Rik<em1Osb>/1700010I14Rik<em1Osb> PMID:36598146
- Hipk4 (homeodomain interacting protein kinase 4): Hipk4<tm1b(KOMP)Mbp>/Hipk4<tm1b(KOMP)Mbp> PMID:32163033
- Cox6b2 (cytochrome c oxidase subunit 6B2): Cox6b2<em1Osb>/Cox6b2<em1Osb> PMID:37423748
- Ccdc183 (coiled-coil domain containing 183): Ccdc183<em1Osb>/Ccdc183<em1Osb> PMID:37882665
- Prss55 (serine protease 55): Prss55<em1Huizh>/Prss55<em1Huizh> PMID:33417308
- Ttc29 (tetratricopeptide repeat domain 29): Ttc29<em1Fzh>/Ttc29<em1Fzh> PMID:31735294
- Trim36 (tripartite motif-containing 36): Trim36<tm1Htan>/Trim36<tm1Htan> PMID:32311190
- inft4: inft4/inft4 PMID:14711786
- Cct6b (chaperonin containing TCP1 subunit 6B): Cct6b<em1Jsha>/Cct6b<em1Jsha> PMID:34141486
- Spata20 (spermatogenesis associated 20): Spata20<Tn(pb-Act-RFP)1.1Zhu>/Spata20<Tn(pb-Act-RFP)1.1Zhu> PMID:29247744
- Fsip1 (fibrous sheath-interacting protein 1): Fsip1<em1Nali>/Fsip1<em1Nali> PMID:33901807
- Dcaf8 (DDB1 and CUL4 associated factor 8): Dcaf8<em1Rbren>/Dcaf8<em1Rbren> PMID:33730447
- Vdac3 (voltage-dependent anion channel 3): Vdac3<tm1Wjc>/Vdac3<tm1Wjc> PMID:11507092
- inft8: inft8/inft8 PMID:14711786
- Tmprss12 (transmembrane (C-terminal) protease, serine 12): Tmprss12<em1Huizh>/Tmprss12<em1Huizh> PMID:35547804
- Katnb1 (katanin p80 (WD40-containing) subunit B 1): Katnb1<taily>/Katnb1<taily> PMID:22654669
- Pla2g3 (phospholipase A2, group III): Pla2g3<tm1Murm>/Pla2g3<tm1Murm> PMID:20424323; Pla2g3<tm1Murm>/Pla2g3<+> PMID:20424323
- Mfsd6l (major facilitator superfamily domain containing 6-like): Mfsd6l<em1Fzh>/Mfsd6l<em1Fzh> PMID:38909778
- Pfn3 (profilin 3): Pfn3<em1Hsc>/Pfn3<em1Hsc> PMID:34869336; Pfn3<em2Hsc>/Pfn3<em2Hsc> PMID:34869336; Pfn3<em3Hsc>/Pfn3<em3Hsc> PMID:34869336
- Iqub (IQ motif and ubiquitin domain containing): Iqub<em1Mngx>/Iqub<em1Mngx> PMID:36417862
- Cdc14a (CDC14 cell division cycle 14A): Cdc14a<em1Jgao>/Cdc14a<em1Jgao> PMID:32679235
- Lcn8 (lipocalin 8): Lcn8<em1Jgao>/Lcn8<em1Jgao> PMID:33631677
- Pgk2 (phosphoglycerate kinase 2): Pgk2<tm1Dao>/Pgk2<tm1Dao> PMID:19759366
- Tdrp (testis development related protein): Tdrp<tm1Xwa>/Tdrp<tm1Xwa> PMID:27069551
- Cfap43 (cilia and flagella associated protein 43): Cfap43<em1Pfr>/Cfap43<+> PMID:29449551
- Cfap206 (cilia and flagella associated protein 206): Cfap206<em1Yxc>/Cfap206<em1Yxc> PMID:34255152
- inft9: inft9/inft9 PMID:14711786
- Ces5a (carboxylesterase 5A): Ces5a<em1Zuk>/Ces5a<em1Zuk> PMID:32814578
- Tbc1d21 (TBC1 domain family, member 21): Tbc1d21<tm1.1Yhln>/Tbc1d21<tm1.1Yhln> PMID:32976492
- Cep78 (centrosomal protein 78): Cep78<em1Xjg>/Cep78<em1Xjg> PMID:36756949
- Golga2 (golgin A2): Golga2<tm1.2Baos>/Golga2<tm1.2Baos> PMID:28055014
- Tsnaxip1 (translin-associated factor X (Tsnax) interacting protein 1): Tsnaxip1<em1Osb>/Tsnaxip1<em1Osb> PMID:36598146
- Catsperq (catsper channel auxiliary subunit theta): Tmem249<em1Osb>/Tmem249<em1Osb> PMID:36993167
- Actl7b (actin-like 7b): Actl7b<tm1(KOMP)Vlcg>/Actl7b<tm1(KOMP)Vlcg> PMID:36617158
- Rnf133 (ring finger protein 133): Rnf133<em1Zuk>/Rnf133<em1Zuk> PMID:35831855
- Sypl1 (synaptophysin like 1): Sypl1<tm1b(KOMP)Wtsi>/Sypl1<tm1b(KOMP)Wtsi> PMID:37607933
- Ccdc136 (coiled-coil domain containing 136): Ccdc136<em1Smoc>/Ccdc136<em1Smoc> PMID:27076447
- Irgc (immunity related GTPase cinema): Irgc<em1Osb>/Irgc<em1Osb> PMID:35618043
- Cfap52 (cilia and flagella associated protein 52): Cfap52<em1Cya>/Cfap52<em1Cya> PMID:37236356
- Cst8 (cystatin 8 (cystatin-related epididymal spermatogenic)): Cst8<tm1Itl>/Cst8<tm1Itl> PMID:20811015
